Organism: Bos taurus
Source: Gene Ontology annotations
Aspect: molecular function
Evidence codes: ISS sequence or structural similarity

Genes annotated directly (2):
- GAL (galanin and GMAP prepropeptide): enables, ISS
- SPX (spexin hormone): enables, ISS

GO term: type 3 galanin receptor binding
Binding to a type 3 galanin receptor.
Identifier: GO:0031766
Parent terms: is a galanin receptor binding
